ammonium transmembrane transport
Xenopus tropicalis, Gene Ontology annotations

The process in which ammonium is transported across a membrane. Ammonium is the cation NH4+.

Identifier: GO:0072488
Synonyms: ammonium membrane transport
Parent terms: is a transmembrane transport; is a nitrogen compound transport
Aspect: biological process
Evidence codes: IBA biological aspect of ancestor; IEA electronic annotation; ISS sequence or structural similarity

Genes annotated directly (6):
- rhag (Rh associated glycoprotein): acts upstream of or within, IEA | involved in, IBA
- rhagl (Rh associated glycoprotein like): acts upstream of or within, IEA | involved in, IBA
- rhcg (Rh family C glycoprotein): acts upstream of or within, IEA; ISS | involved in, IBA
- rhbg (Rh family B glycoprotein): acts upstream of or within, IEA
- rhd (Rh blood group D antigen): acts upstream of or within, IEA | involved in, IBA
- aqp8 (aquaporin 8): acts upstream of or within, IEA
